Organism: Mus musculus
Source: singleCellBase
Tissue: Heart

Markers, PMID 29545365 (3):
Il1rl1, Calca, Furin

Cell type: Mast cells, Heart
Papers: Single-Cell RNA-Seq Reveals the Transcriptional Landscape and Heterogeneity of Aortic Macrophages in Murine Atherosclerosis
